Organism: Drosophila melanogaster
Source: Gene Ontology annotations
Aspect: biological process
Evidence codes: IBA biological aspect of ancestor; IEA electronic annotation

Genes annotated directly (5):
- Atg5 (Autophagy-related 5): involved in, IEA
- Vps11 (Vacuolar protein sorting 11): involved in, IBA
- fab1 (fab1 kinase): involved in, IBA
- Vps16A (Vacuolar protein sorting 16A): involved in, IEA
- Vps4 (Vacuolar protein sorting 4): involved in, IBA

Further genes annotated to more specific terms (57):
Rtnl1, Rab23, Sting, Rab19, Rack1, atl, Atg18a, TER94, Atg9, mv, Atg7, Aduk, dor, CG32087, Atg12, Atg16, Atg14, CG11975, rudhira, Atg4a, Rab14, Atg2, Atg1, Lamtor1, spin,
Svip, Snx6, RabX6, EMC6, Vps39, Atg17, EndoA, Rab7, Atg8b, stas, Atg101, bchs, SH3PX1, Atg6, Atg3, BNIP3, Tmem63, Tango5, Atg4b, Atg13, Mitf, Pi3K59F, Atg10, ref(2)P, Ykt6,
Atg8a, TP53INP, Atg18b, Rab1, Pdzd8, Vps16B, Trp1

GO term: vacuole organization
A process that is carried out at the cellular level which results in the assembly, arrangement of constituent parts, or disassembly of a vacuole.
Identifier: GO:0007033
Synonyms: vacuole organisation
Parent terms: is a organelle organization
Child terms with annotated genes: lytic vacuole organization (15); vacuole fusion (3); autophagosome organization (44)
